glomerular capillary congestion
Mus musculus, Mouse Genome Informatics, Mammalian Phenotype annotations of single-gene genotypes

obstruction of the normal flux of blood within the renal glomerular capillaries

Identifier: MP:0011433
Synonyms: glomerular congestion
Parent terms: is a kidney vascular congestion

Genes whose perturbation gives this phenotype (2):
- Apela (apelin receptor early endogenous ligand): Apela<tm1.2Brre>/Apela<tm1.2Brre> PMID:28663440
- Pecam1 (platelet/endothelial cell adhesion molecule 1): Pecam1<tm1Mak>/Pecam1<tm1Mak> PMID:15632011
